GO term: positive regulation of osteoclast proliferation
Species: Mus musculus
Database: Gene Ontology annotations
Description: Any process that increases the rate, frequency, or extent of the multiplication or reproduction of osteoclasts, resulting in the expansion of an osteoclast cell population.
Identifier: GO:0090290
Parent terms: is a positive regulation of leukocyte proliferation; is a regulation of osteoclast proliferation
Regulates: positively regulates osteoclast proliferation
Aspect: biological process
Evidence codes: IDA direct assay; IGI genetic interaction; IMP mutant phenotype; ISO sequence orthology

Genes annotated directly (6):
- Pth (parathyroid hormone): acts upstream of or within, IGI with Flt3l PMID:21048959
- Ocstamp (osteoclast stimulatory transmembrane protein): involved in, IDA PMID:20882308
- Flt3l (FMS-like tyrosine kinase 3 ligand): acts upstream of or within, IDA PMID:21048959; IGI with Pth PMID:21048959
- Gsk3b (glycogen synthase kinase 3 beta): involved in, ISO
- Nmb (neuromedin B): involved in, IMP PMID:28780306
- Nmbr (neuromedin B receptor): involved in, IMP PMID:28780306
